Gene set: PMC4818803-7276161.f1.xlsx-Down Regulated genes-Unnamed 34
Species: Homo sapiens
Database: Enrichr library Rummagene signatures
Study: PMC4818803
Set type: gene sets mined from supplementary tables of open-access papers
Resource: https://rummagene.com/

Labelled down (10):
GLIS2 CCND2 TMEM158 TNFAIP6 IL31RA TM4SF4 BCL2A1 CCN5 PTN SUSD2
